# hemochromatosis

Organism: Mus musculus
Source: Mouse Genome Informatics, Mammalian Phenotype annotations of single-gene genotypes

disorder due to the deposition of hemosiderin in the parenchymal cells, causing tissue damage and dysfunction of the liver, pancreas, heart, and pituitary

Genes whose perturbation gives this phenotype (7):
- B2m (beta-2 microglobulin): B2m<tm1Jae>/B2m<tm1Jae> PMID:8013958
- Slc40a1 (solute carrier family 40 (iron-regulated transporter), member 1): Slc40a1<tm1.1Mmfe>/Slc40a1<tm1.1Mmfe> PMID:25100063
- Tfr2 (transferrin receptor 2): Tfr2<tm1.1Nsub>/Tfr2<tm1.1Nsub> PMID:15951546
- Hjv (hemojuvelin BMP co-receptor): Hjv<tm1Nca>/Hjv<tm1Nca> PMID:16075059; Hjv<tm1Arbr>/Hjv<tm1Arbr> PMID:16075058
- Hfe (homeostatic iron regulator): Hfe<tm1.1Wsr>/Hfe<tm1.1Wsr> PMID:18249176
- Trf (transferrin): Trf<hpx>/Trf<hpx> PMID:3681112; Trf<hpx>/Trf<+> PMID:3681112
- Cp (ceruloplasmin): Cp<m1Cbea>/Cp<m1Cbea> PMID:17258727

Identifier: MP:0005638
Synonyms: haemochromatosis
Parent terms: is a increased iron level
